Set: MP_ABNORMAL_CAUDA_EPIDIDYMIS_MORPHOLOGY
Species: Mus musculus
Database: MSigDB 2026.2.Mm, Mammalian Phenotype Ontology
Description: any structural anomaly of the tail of the epididymis
Exact source: MP:0002662

Members (34):
Ahr, Agbl5, Ptp4a2, Cfap44, Paip2, Orai1, Cfap157, Ash1l, Spata6, Iqcg, Kmt2e, Upk1a, Ccdc38, Lhcgr, Wfdc15a, Spag17, Pltp, Rfx2, Slc4a2, Cfap43, Lancl1, Adgrg2, Baz1a, Zdhhc19, Rnf216,
Tusc2, Fhl5, Xkr8, Ccdc183, Kpna6, H3f4, Adam7, Lztfl1, Gkap1
